Organism: Homo sapiens
Source: ChEA3 tissue library, upper GI
Content: genes co-expressed with the factor in samples of this tissue

Co-expressed genes (300):
SHLD3 PRKAR2B MTERF2 RP11-618I10.1 RAB6C TMEM270 RP11-467I20.3 TM4SF18 AC104306.1 FAAP20 ST6GALNAC5 ITGAE AMDHD1 RPL36AP43 MTF1 ATP8A2P3 CYP27A1 ZNF423 ZNF620 RP11-395M19.1 LLPAC-136A2.1 ABHD17AP5 SERPINA12 RP11-504P24.5 MTND2P11
OR5AO1P ANKRD26P2 TAL2 RP11-290L1.4 KIRREL3 ACTR3BP3 RP11-541M12.3 PDC ST13P11 RP11-10F11.4 AR AFG1L AFAP1L1 LARP7P4 RNF25 LRRC75B ATXN2 ACSL6 EEF1A1P22 POLRMT TSG101 NDUFB1P2 CDCA3 AMACR NDUFB10
RPL37P6 RPSAP40 COQ5 FRG1KP GNAL ZNF875 CCDC68 CD1D VCPKMT HYLS1 ZC3H3 RP11-165N19.2 RP4-800G7.1 MIR9-1HG RPS27P29 PABPC1P3 TRPM1 ZNF708 GRM7 POLR2F MTCYBP14 KCTD7 RFX4 RTL6 TMEM196
MTND2P12 DCST2 AC073465.3 RHBDL3 RP4-682C21.2 DPY19L2P3 HAS2 ELP5 SGO1 ACR EMC3 H4C12 TIMM21 ATP5F1D CETN2 NEIL3 ZFP1 EPS8 MRFAP1L1 AACS RALYL LY9 DBIL5P NUDCD2 RNF19BPY
EIF4E COPE CTC-554D6.1 RP11-235D19.2 PARP2 CREB1 GLI3 RP11-36C20.1 CENPW SRI HPS3 RP11-350G24.2 ALKAL2 RBMS1 KCNB2 MDS2 NMUR1 RHEB RP1-140K8.2 CACNA1G ZNF428 MTCO1P22 EP400P1 FAAHP1 MTRF1LP1
GOLGA2P8 DNM3 TSHZ2 TOX CHCHD2P3 RP11-348H3.2 NSUN4 TUBBP9 MCEE AMD1P3 ELOCP31 GPR137B UPB1 ANKRD35 ZSCAN9 NDUFAF4 RPL30P2 KCNA5 SNRNP25 UBE2D2 COA1 PCDHA10 RP11-213G2.3 HMGB1P41 RPS7P10
CLPP TPP2 ATOX1 MTND1P15 CTSC MAGOHB BANP BRDT PBK RP11-192H23.4 RP11-727F15.14 RAD51B LIPT1 RP11-366M4.17 C18ORF21 RPL5P7 AP2S1 SAP18 WDR73 SOWAHD ARNT GPR32 TRAPPC6A PEX11B RASA4B
SLC16A9 RPL5P28 RP11-889L3.1 PLEKHA6 RP11-15B17.2 TP53RK CA6 EIF5AL1 OR6M2P CHRNA2 NEFM BNIP3P28 AKR1B15 RAB3GAP2 RP11-1094M14.1 DNAJC5G TET1 LRIF1 ATP5F1EP2 ASIC2 TBCEL TSPAN16 ARHGAP9 ATRNL1 GSTA5
NPHP3-ACAD11 RP11-475C16.1 RP11-65B23.3 SLC26A11 COPS4 MACIR AC139103.1 RPL5P17 ZSWIM5P1 RP11-603B24.1 RP11-460E7.8 PPP5D1P B9D1 RPUSD3 DTYMK KIF20B CDCA4 RP11-204K16.1 ZNRF2P2 RGMB EEF1AKMT3 GTSE1 SNRPC FUNDC2 SSR3
SPIB RP11-517P14.7 H3-3B FBXL3 GRIK4 HSPD1P8 ERI2 IL7 KLK2 KLHL8 MMACHC METTL4 RP11-402K9.1 ZNF561 ANKRD34A RP11-378G13.2 ZNF887P MTFR1 APOL4 TAPT1 HROB SYDE1 SMARCB1 HOXB7 SEC61G
SLC30A2 PIMREG RP11-30B1.1 NIPSNAP3A SMC4 RPL37 DDTL GZF1 MROH2A LONP2 LUC7L2 TNFSF9 CCDC82 EIF2S2P4 BCKDHB PTPRR RPL27A SCGB3A2 HNRNPR RSRC2 CKLF RP11-406H23.5 MTND2P32 PDCD10 PSME1
DESI2 SAXO5 ZUP1 RP11-1029F8.1 LRRC23 PLPPR1 NSF RP11-524C21.1 EIF3KP2 NUP85 ZNF233 EAPP RP3-419C19.2 RP11-263K19.8 MTCO2P20 SUB1P4 CIMIP2B RPL5P2 AC015922.5 RPS2P35 DPPA3 ZNF557 AL590762.7 RUNDC3B PIN4

Transcription factor: VSX1 (visual system homeobox 1)
